SETD1B (Homo sapiens): relations recorded in curated interaction databases

SETD1B interacts with ASH2L (IntAct/DIP/BioGRID) [PMID 17998332, 20305087, 23508102, 24981860, 26496610, 26886794 and 3 more]; ATN1 (BioGRID) [PMID 24981860]; BCAR1 (BioGRID) [PMID 33001583]; BOD1 (BioGRID) [PMID 23508102]; BOD1L1 (BioGRID) [PMID 24981860]; BUB3 (BioGRID) [PMID 24981860]; CDK9 (BioGRID) [PMID 22939629]; CXXC1 (IntAct/BioGRID) [PMID 17355966, 18680430, 19433449, 22939629, 23508102, 23870121 and 5 more]; DAXX (BioGRID) [PMID 33961781]; DCAF4 (BioGRID) [PMID 30945288]; DDA1 (BioGRID) [PMID 37689310]; DPY30 (IntAct/BioGRID) [PMID 24981860, 26496610]; DYRK2 (IntAct/BioGRID) [PMID 32707033]; FHIP1B (IntAct) [PMID 34882091]; FOXK2 (BioGRID) [PMID 27773593]; H1-1 (IntAct/BioGRID) [PMID 30021884]; H1-2 (IntAct/BioGRID) [PMID 30021884]; H3C1 (BioGRID) [PMID 17355966, 23870121]; H3C10 (BioGRID) [PMID 17355966, 23870121]; H3C11 (BioGRID) [PMID 17355966, 23870121]; H3C12 (BioGRID) [PMID 17355966, 23870121]; H3C13 (BioGRID) [PMID 22266653]; H3C14 (BioGRID) [PMID 22266653]; H3C15 (BioGRID) [PMID 22266653]; H3C2 (BioGRID) [PMID 17355966, 23870121].
SETD1B interacts with H3C3 (BioGRID) [PMID 17355966, 23870121]; H3C4 (BioGRID) [PMID 17355966, 23870121]; H3C6 (BioGRID) [PMID 17355966, 23870121]; H3C7 (BioGRID) [PMID 17355966, 23870121]; H3C8 (BioGRID) [PMID 17355966, 23870121]; HCFC1 (BioGRID) [PMID 24981860]; HCFC2 (BioGRID) [PMID 24981860]; KANSL1 (BioGRID) [PMID 24981860]; KANSL2 (BioGRID) [PMID 24981860]; KANSL3 (BioGRID) [PMID 24981860]; KAT14 (BioGRID) [PMID 24981860]; KAT8 (BioGRID) [PMID 24981860]; KDM6A (BioGRID) [PMID 24981860]; KMT2A (BioGRID) [PMID 24981860]; KMT2B (BioGRID) [PMID 24981860]; KMT2C (BioGRID) [PMID 24981860]; KMT2D (BioGRID) [PMID 24981860]; MBIP (BioGRID) [PMID 24981860]; MCRS1 (BioGRID) [PMID 24981860]; MEN1 (BioGRID) [PMID 24981860]; MVD (IntAct/BioGRID) [PMID 26496610]; MYC (BioGRID) [PMID 29467282]; NCOA6 (BioGRID) [PMID 24981860]; NUP43 (BioGRID) [PMID 37689310]; PAXIP1 (BioGRID) [PMID 24981860].
SETD1B interacts with PHF20 (BioGRID) [PMID 24981860]; PHF20L1 (BioGRID) [PMID 24981860]; PIP4K2A (IntAct/BioGRID) [PMID 28514442, 33961781]; POLR2A (BioGRID) [PMID 17998332]; PRMT2 (IntAct/BioGRID) [PMID 26186194, 28514442, 33961781]; RBBP5 (IntAct/DIP/BioGRID) [PMID 17355966, 20516061, 23508102, 24981860, 26496610, 26886794 and 4 more]; RBM26 (IntAct/BioGRID) [PMID 26496610]; RERE (BioGRID) [PMID 24981860]; SETD1A (BioGRID) [PMID 17355966, 24981860]; SIRT6 (BioGRID) [PMID 34244565]; SYNCRIP (IntAct/BioGRID) [PMID 26496610]; TOP3B (BioGRID) [PMID 35748872]; VIRMA (BioGRID) [PMID 29507755]; WBP4 (IntAct/BioGRID) [PMID 26496610]; WDR5 (IntAct/BioGRID) [PMID 17355966, 22266653, 22665483, 24981860, 26186194, 26496610 and 5 more]; WDR82 (BioGRID) [PMID 17355966, 20516061, 23870121, 27563068, 37030068]; YEATS2 (BioGRID) [PMID 24981860]; ZC3H3 (IntAct/BioGRID) [PMID 26496610]; ZNF608 (BioGRID) [PMID 24981860]; ZNF609 (BioGRID) [PMID 24981860]; ZZZ3 (BioGRID) [PMID 24981860].
SETD1B is in a complex with ASH2L (IntAct/CORUM) [PMID 12670868, 14681455, 17355966, 22266653, 23508102, 25998713 and 2 more]; BOD1 (IntAct/CORUM) [PMID 12670868, 14681455, 22266653, 23508102, 25998713, 26886794 and 1 more]; BOD1L1 (IntAct/CORUM) [PMID 12670868, 14681455, 22266653, 23508102, 25998713, 26886794 and 1 more]; CXXC1 (IntAct/CORUM) [PMID 12670868, 14681455, 17355966, 22266653, 23508102, 25998713 and 2 more]; DPY30 (IntAct/CORUM) [PMID 12670868, 14681455, 22266653, 23508102, 25998713, 26886794 and 1 more]; HCFC1 (IntAct/CORUM) [PMID 12670868, 14681455, 22266653, 23508102, 25998713, 26886794 and 1 more]; HCFC2 (IntAct/CORUM) [PMID 12670868, 14681455, 22266653, 23508102, 25998713, 26886794 and 1 more]; OGT (CORUM) [PMID 23508102]; RBBP5 (IntAct/CORUM) [PMID 12670868, 14681455, 17355966, 22266653, 23508102, 25998713 and 2 more]; WDR5 (IntAct/CORUM) [PMID 12670868, 14681455, 17355966, 22266653, 23508102, 25998713 and 2 more]; WDR82 (IntAct/CORUM) [PMID 12670868, 14681455, 17355966, 22266653, 23508102, 25998713 and 2 more].